microRNA set: Prefrontal Cortex
Species: Mus musculus
Database: miEAA, miRWalk Organs mature

microRNAs (1):
mmu-miR-219a-5p
